GO term: chromaffin granule lumen
Species: Xenopus laevis
Database: Gene Ontology annotations
Description: The volume enclosed by the membrane of a chromaffin granule.
Identifier: GO:0034466
Parent terms: is a secretory granule lumen; part of chromaffin granule
Aspect: cellular component
Evidence codes: IEA electronic annotation

Genes annotated directly (1):
- dbh.S (dopamine beta-hydroxylase (dopamine beta-monooxygenase) S homeolog): located in, IEA
